# regulation of mRNA processing

Organism: Xenopus tropicalis
Source: Gene Ontology annotations
Aspect: biological process
Evidence codes: IBA biological aspect of ancestor; IEA electronic annotation; ISS sequence or structural similarity

Any process that modulates the frequency, rate or extent of mRNA processing, those processes involved in the conversion of a primary mRNA transcript into a mature mRNA prior to its translation into polypeptide.

Genes annotated directly (2):
- alkbh5 (alkB homolog 5, RNA demethylase): acts upstream of or within, ISS
- ptcd2 (pentatricopeptide repeat domain 2): acts upstream of or within, IEA | involved in, IBA

Genes annotated directly: involved in, IBA (6):
XB5772073, ncbp1, dhx9, LOC100144966, srpk1, srpk2

Further genes annotated to more specific terms (38):
- rbm25 (RNA binding motif protein 25)
- puf60 (poly(U) binding splicing factor 60KDa)
- rbm7 (RNA binding motif protein 7)
- tia1 (TIA1 cytotoxic granule-associated RNA binding protein)
- larp7 (La ribonucleoprotein domain family member 7)
- celf5 (CUGBP Elav-like family member 5)
- hnrnpk (heterogeneous nuclear ribonucleoprotein K)
- son (SON DNA binding protein)
- rbm15 (RNA binding motif protein 15)
- celf4 (CUGBP, Elav-like family member 4)
- rbfox3 (RNA binding fox-1 homolog 3)
- srsf3 (serine/arginine-rich splicing factor 3)
- nova1 (neuro-oncological ventral antigen 1)
- ythdc1 (YTH N6-methyladenosine RNA binding protein C1)
- smu1 (SMU1, DNA replication regulator and spliceosomal factor)
- rbm24 (RNA binding motif protein 24)
- rbm8a (RNA binding motif protein 8A)
- rbfox1 (RNA binding fox-1 homolog 1)
- ncoa4 (nuclear receptor coactivator 4)
- arglu1 (arginine and glutamate rich 1)
- nova2 (neuro-oncological ventral antigen 2)
- rbm15b (RNA binding motif protein 15B)
- khdrbs3 (KH domain containing, RNA binding, signal transduction associated 3)
- nsrp1 (nuclear speckle splicing regulatory protein 1)
- srrm1 (serine and arginine repetitive matrix 1)
- rbfox2 (RNA binding fox-1 homolog 2)
- khdrbs1 (KH domain containing, RNA binding, signal transduction associated 1)
- srsf10 (serine/arginine-rich splicing factor 10)
- rbm5 (RNA binding motif protein 5)
- qki (QKI, KH domain containing, RNA binding)
- khdrbs2 (KH domain containing, RNA binding, signal transduction associated 2)
- fmr1 (fragile X messenger ribonucleoprotein 1)
- pcbp2 (poly(rC) binding protein 2)
- celf3 (CUGBP, Elav-like family member 3)
- celf1 (CUGBP Elav-like family member 1)
- eif4a3 (eukaryotic translation initiation factor 4A3, gene 1)
- wtap (WT1 associated protein)
- celf2 (CUGBP, Elav-like family member 2)

Identifier: GO:0050684
Parent terms: is a regulation of mRNA metabolic process
Regulates: regulates mRNA processing
Child terms with annotated genes: regulation of mRNA 3'-end processing (1); regulation of mRNA splicing, via spliceosome (38); positive regulation of mRNA processing (2); negative regulation of mRNA processing (2)
